Organism: Homo sapiens
Source: Harmonizome dataset GO Biological Process Annotations 2015
Set type: biological process

Genes (30):
LARGE1, ERBB4, ENO3, MTPN, GSN, GATM, MSTN, PLG, APOD, TM4SF4, KLK6, EYS, GJA1, NOTCH1, SOX2, TEC, CPQ, NINJ1, MYF6, FGF10, GPX1, ADAM15, APOA5, SOX15, GAP43,
CCNB1, PAX7, NINJ2, IGFBP1, CFLAR

Gene set: tissue regeneration
The regrowth of lost or destroyed tissues. (Gene Ontology, GO_0042246)
Link: http://amigo.geneontology.org/amigo/term/GO:0042246
